GO term: maturation of LSU-rRNA
Species: Candida dubliniensis CD36
Database: Gene Ontology annotations
Description: Any process involved in the maturation of a precursor Large SubUnit (LSU) ribosomal RNA (rRNA) molecule into a mature LSU-rRNA molecule.
Identifier: GO:0000470
Parent terms: is a rRNA processing; part of ribosomal large subunit biogenesis
Child terms with annotated genes: maturation of LSU-rRNA from tricistronic rRNA transcript (SSU-rRNA, 5.8S rRNA, LSU-rRNA) (1)
Aspect: biological process
Evidence codes: IEA electronic annotation

Genes annotated directly (1):
- RPF2 (rRNA-binding ribosome biosynthesis protein): acts upstream of or within, IEA

Further genes annotated to more specific terms (1):
CD36_05400
